Organism: Homo sapiens
Source: CellMarker 2.0
Tissue: Submandibular gland
Condition: normal

Marker genes (1):
- CKAP4 (cytoskeleton associated protein 4): experiment (PMID 17375569)

Cell type: Basal cell, Submandibular gland
Cell Ontology: CL:0000646
Papers: [Expression of calponin and P63 in human submandibular glands]. Hua xi kou qiang yi xue za zhi = Huaxi kouqiang yixue zazhi = West China journal 2007 (PMID 17375569)
